# regulation of cell morphogenesis

Organism: Xenopus tropicalis
Source: Gene Ontology annotations
Aspect: biological process
Evidence codes: IEA electronic annotation

Any process that modulates the frequency, rate or extent of cell morphogenesis. Cell morphogenesis is the developmental process in which the shape of a cell is generated and organized.

Genes annotated directly (3):
- fmnl2 (formin like 2): acts upstream of or within, IEA
- fmnl3 (formin like 3): acts upstream of or within, IEA
- fmnl1 (formin like 1): acts upstream of or within, IEA

Further genes annotated to more specific terms (47):
rac2, cdc42ep5, myo10, brwd1, dbnl, ezr, ss18l1, cdc42ep1, ermn, palm3, cdc42ep3, rdx, fam171a1, rhobtb2, plxnb1, brwd3, dbn1, plxnd1, plxnb2, LOC100493774, cdc42ep2, msn, rhog, myh7b, cdc42ep4,
parva, rac3, popdc1, LOC733735, nf2, XB5822256, rhov, rhog2, palmd, rhou, rhobtb1, LOC100485014, LOC101734770, LOC116408406, plxnb3, palm2akap2, phip, plxnc1, palm, parvg, vil1, parvb

Identifier: GO:0022604
Parent terms: is a regulation of anatomical structure morphogenesis
Regulates: regulates cell morphogenesis
Child terms with annotated genes: regulation of cell shape (44); positive regulation of cell morphogenesis (4); regulation of lamellipodium morphogenesis (1)
